Organism: Mus musculus
Source: miEAA, GO Annotations indirect mature

microRNAs (26):
mmu-miR-132-3p, mmu-miR-1968-5p, mmu-miR-466k, mmu-miR-7b-5p, mmu-miR-466l-5p, mmu-miR-30e-5p, mmu-miR-541-5p, mmu-miR-3102-5p, mmu-miR-324-3p, mmu-miR-362-5p, mmu-miR-9-5p, mmu-miR-466i-5p, mmu-miR-301b-3p, mmu-miR-451a, mmu-miR-466d-5p, mmu-miR-26a-5p, mmu-miR-136-5p, mmu-miR-15a-5p, mmu-miR-340-5p, mmu-miR-223-3p, mmu-miR-149-5p, mmu-miR-22-3p, mmu-miR-181a-5p, mmu-miR-34b-5p, mmu-miR-19b-3p,
mmu-miR-669f-3p

microRNA set: negative regulation of dendritic spine development (GO:0061000)
